# Succinate Signalling During Inflammation

Organism: Rattus norvegicus
Source: SMPDB, Enrichment Map gene sets
Note: members projected from human orthologs

Genes (13):
- Sucnr1 (succinate receptor 1)
- Ikbkg (inhibitor of nuclear factor kappa B kinase regulatory subunit gamma)
- Nos3 (nitric oxide synthase 3)
- Plcb1 (phospholipase C beta 1)
- Mapk3 (mitogen activated protein kinase 3)
- Ptgs1 (prostaglandin-endoperoxide synthase 1)
- Mapk11 (mitogen-activated protein kinase 11)
- Mapk1 (mitogen activated protein kinase 1)
- Prkca (protein kinase C, alpha)
- Creb1 (cAMP responsive element binding protein 1)
- Chuk (component of inhibitor of nuclear factor kappa B kinase complex)
- Nfkb1 (nuclear factor kappa B subunit 1)
- Ikbkb (inhibitor of nuclear factor kappa B kinase subunit beta)

Identifier: SMP0084634
